GO term: cilium assembly
Species: Homo sapiens
Database: Gene Ontology annotations
Description: The assembly of a cilium, a specialized eukaryotic organelle that consists of a filiform extrusion of the cell surface. Each cilium is bounded by an extrusion of the cytoplasmic membrane, and contains a regular longitudinal array of microtubules, anchored basally in a centriole.
Identifier: GO:0060271
Synonyms: ciliogenesis; cilium formation; microtubule-based flagellum assembly
Parent terms: is a cilium organization; is a organelle assembly; is a plasma membrane bounded cell projection assembly
Child terms with annotated genes: axoneme assembly (97); intraciliary transport involved in cilium assembly (7); motile cilium assembly (69); cytosolic ciliogenesis (5); trans-Golgi to periciliary membrane compartment transport (1); ciliary transition zone assembly (3); non-motile cilium assembly (40)
Aspect: biological process
Evidence codes: IBA biological aspect of ancestor; IDA direct assay; IEA electronic annotation; IGI genetic interaction; IMP mutant phenotype; ISS sequence or structural similarity; NAS non-traceable author statement; TAS traceable author statement

Genes annotated directly (156):
- ABCC4: acts upstream of or within, IMP PMID:25173977
- ABLIM1 (actin binding LIM protein 1): acts upstream of or within, IMP PMID:22684256 | involved in, IBA; IEA
- ABLIM3: acts upstream of or within, IMP PMID:22684256 | involved in, IBA; IEA
- ACTR2: acts upstream of or within, IMP PMID:22684256
- ACTR3: involved in, IMP PMID:20393563
- ADAMTS9: involved in, IDA PMID:30814516; IEA
- AHI1: involved in, IMP PMID:21959375; ISS
- ALPK1: involved in, IMP PMID:30967659
- ARL3: involved in, IMP PMID:22085962; IBA
- ARL6: involved in, IMP PMID:20207729; ISS; IBA
- ARMC9 (armadillo repeat containing 9): involved in, IEA; ISS; IBA
- ASAP1: involved in, IMP PMID:20393563; IBA
- ATP6V1D: involved in, IMP PMID:21844891
- AVIL: involved in, IMP PMID:20393563
- BBIP1: involved in, IMP PMID:19081074; NAS PMID:19081074; IEA; IBA
- BBS1: involved in, IMP PMID:17574030; NAS PMID:19081074; IEA
- BBS2: involved in, NAS PMID:19081074; ISS; IBA; IEA
- BBS4: involved in, NAS PMID:19081074; ISS; IBA; IEA; 1 more
- BBS5 (Bardet-Biedl syndrome 5): involved in, IMP PMID:17574030; NAS PMID:19081074; IBA
- BBS7: involved in, NAS PMID:19081074; ISS; IBA
- BBS9: involved in, NAS PMID:19081074; IBA; IEA
- C2CD3: involved in, IBA; IEA
- CCDC15: involved in, IMP PMID:37934472
- CCDC28B (coiled-coil domain containing 28B): involved in, IMP PMID:23015189; IBA
- CCDC57: involved in, IDA PMID:32402286; IBA
- CCDC66: involved in, IMP PMID:28235840; IMP PMID:36606424; IBA
- CCNO: involved in, IMP PMID:24747639; IEA
- CEP126: involved in, IMP PMID:24867236; IBA
- CEP162: involved in, IMP PMID:23644468; IBA
- CEP164: involved in, IMP PMID:17954613; IMP PMID:23348840; IBA
- CEP19: involved in, IMP PMID:28428259; IMP PMID:28625565; IMP PMID:28659385
- CEP20: involved in, IMP PMID:15616553; IBA
- CEP250: involved in, IMP PMID:28005958; IBA
- CEP290: involved in, IDA PMID:26386044; ISS
- CEP41: involved in, IMP PMID:22246503; IBA; IEA
- CEP70: involved in, IEA; IBA
- CEP83: acts upstream of or within, IMP PMID:23348840; IMP PMID:23530209 | involved in, IMP PMID:23348840; IMP PMID:23530209; IBA
- CEP89: acts upstream of or within, IMP PMID:23348840 | involved in, IMP PMID:23348840; IEA; IBA
- CFAP20: involved in, IMP PMID:24414207
- CFAP221 (cilia and flagella associated protein 221): involved in, IMP PMID:31636325; IEA; ISS
- CFAP263: involved in, IMP PMID:25074808; IBA
- CFAP298: involved in, IMP PMID:24094744
- CFAP53: involved in, IMP PMID:26538025
- CFAP70: involved in, ISS; IBA
- CIBAR1: involved in, IMP PMID:27528616; IEA; ISS; IBA
- CIBAR2: involved in, IEA; IBA
- CILK1: involved in, IMP PMID:24797473; IBA; IEA
- CPLANE1: involved in, IMP (occurs in fibroblast) PMID:25877302; IBA
- CUL1: involved in, NAS PMID:34368969
- DCDC2: involved in, IMP PMID:27319779; IBA
- DISC1: involved in, IBA; IEA
- DNAAF1: involved in, IMP PMID:18385425
- DNAH5 (dynein axonemal heavy chain 5): acts upstream of or within, IMP PMID:16492982
- DNAI2: acts upstream of or within, IMP PMID:11153919
- DRC2: involved in, IMP PMID:24094744
- DYNC2I1: involved in, IMP (part of fibroblast) PMID:23910462; IGI with DYNC2I2 PMID:25205765; IMP PMID:25205765; IMP (part of ciliated cell) PMID:25830415; 1 more
- DYNC2I2: involved in, IGI with DYNC2I1 PMID:25205765; IEA
- DYNLT2B: involved in, IMP (part of ciliated cell) PMID:25830415
- DZIP1: involved in, IMP PMID:19852954; IBA; IEA
- DZIP1L: involved in, IMP PMID:19852954; IMP PMID:28530676; IBA; IEA
- EHD1: involved in, IMP PMID:25686250; IDA PMID:31615969; IBA; IEA
- EHD3: involved in, IMP PMID:25686250; IBA; IEA
- ERICH3: involved in, IMP PMID:31712586
- FAM149B1: involved in, IMP PMID:30905400; IBA
- FAM161A: involved in, IMP PMID:22940612
- FBF1: acts upstream of or within, IMP PMID:23348840 | involved in, IMP PMID:23348840; IEA; IBA
- FBXW5: involved in, NAS PMID:34368969
- FHDC1: involved in, IMP PMID:29742020; IEA
- FLNA: involved in, IMP PMID:22121117
- FNBP1L: acts upstream of or within, IMP PMID:22684256
- FOXJ1: involved in, IMP PMID:31630787; ISS; IEA
- GSN: involved in, IMP PMID:20393563
- HOATZ: involved in, IEA; ISS
- HYLS1: involved in, ISS; IBA
- IFT122 (intraflagellar transport 122): involved in, NAS PMID:27806291; IMP PMID:29220510; IEA; ISS
- IFT140: involved in, NAS PMID:27806291; IMP PMID:28724397; IEA
- IFT172: involved in, IDA PMID:24140113; NAS PMID:26980730; ISS; IEA
- IFT20: acts upstream of or within, IMP PMID:16775004 | involved in, IMP PMID:17646400; NAS PMID:26980730; IBA
- IFT22: involved in, NAS PMID:26980730
- IFT25: involved in, NAS PMID:26980730
- IFT27: involved in, NAS PMID:26980730
- IFT38: involved in, IMP PMID:26980730; NAS PMID:26980730; ISS; IBA; 1 more
- IFT43 (intraflagellar transport 43): involved in, IMP PMID:21378380; NAS PMID:27806291
- IFT46: involved in, NAS PMID:26980730; ISS; IBA
- IFT52: involved in, NAS PMID:26980730; IMP PMID:27466190; IBA
- IFT54: involved in, NAS PMID:26980730; IBA
- IFT56: involved in, NAS PMID:26980730; IMP PMID:31595528; ISS; IEA
- IFT57: involved in, NAS PMID:26980730
- IFT70B: involved in, NAS PMID:26980730
- IFT74: involved in, IMP PMID:23990561; NAS PMID:26980730; IEA
- IFT80: involved in, NAS PMID:26980730; IBA
- IFT81: involved in, IMP PMID:23990561; NAS PMID:26980730; IMP PMID:27666822; IEA
- IFT88: involved in, NAS PMID:26980730; ISS
- INTU: involved in, IEA; ISS; IBA
- IQCB1: involved in, IDA PMID:25552655; IEA; ISS; IBA
- KCTD10: involved in, IDA PMID:30404837
- KIAA0586: acts upstream of or within, IMP PMID:24421332 | involved in, ISS; IBA
- KIAA0753: involved in, IMP PMID:28220259
- KIF24 (kinesin family member 24): involved in, IMP PMID:21620453
- KIF3A: involved in, ISS; IBA
- KIF3B: involved in, IMP PMID:32386558; IBA; IEA
- LRRC45: involved in, IMP PMID:39638757
- MCRS1: involved in, IMP PMID:27263857
- MICALL1: involved in, IDA PMID:31615969
- MKKS: involved in, IMP PMID:28753627; IEA; ISS; IBA
- MKS1: involved in, IMP PMID:19515853; ISS; IBA; IEA
- NDUFAF2: involved in, IMP PMID:38949024
- NEK1: involved in, IMP PMID:21211617
- NME7: involved in, IDA PMID:39824631; IEA
- NME8 (NME/NM23 family member 8): acts upstream of or within, IMP PMID:17360648 | involved in, IBA
- NUDCD3: involved in, IMP PMID:25205765
- OCRL: involved in, IMP PMID:22228094; IMP PMID:22543976
- OFD1: involved in, IMP PMID:33934390; ISS; IBA; IEA
- PARVA: involved in, IMP PMID:20393563; IBA
- PCM1: involved in, IMP PMID:15616553; IMP PMID:17574030; IEA
- PCNT (pericentrin): acts upstream of or within, IDA PMID:15337773
- PIBF1: involved in, IMP PMID:26167768; IBA
- PLA2G3: involved in, IMP PMID:20393563; IEA
- PLK4: involved in, IMP PMID:30804208
- POC1B: involved in, IMP PMID:20008567; IBA; IEA
- PTPDC1: involved in, IEA; IBA
- PTPN23: involved in, IMP PMID:20393563
- RAB17: involved in, IMP PMID:17646400
- RAB23: involved in, IMP PMID:17646400; IMP PMID:40825043; IEA
- RAB34: involved in, IMP PMID:37384395
- RAB3IP: involved in, IMP PMID:17574030; TAS
- RAB8A: involved in, IDA PMID:17574030; IMP PMID:17646400; IMP PMID:21844891; IBA; 1 more
- RABL2B: involved in, IMP PMID:28625565; IEA
- RBX1: involved in, NAS PMID:34368969
- RFX3: involved in, IEA; ISS PMID:20413507
- RPGR: involved in, IMP PMID:21933838
- SCLT1: acts upstream of or within, IMP PMID:23348840 | involved in, IMP PMID:23348840; IBA
- SKP1: involved in, NAS PMID:34368969
- SNAP29: involved in, IMP PMID:25686250
- SNX10 (sorting nexin 10): involved in, IMP PMID:21844891; IBA
- SSX2IP: involved in, IMP PMID:24356449
- STK36: involved in, IMP PMID:28543983; ISS; IEA
- TBC1D31: involved in, IMP PMID:33934390; IBA; IEA
- TEKT3: involved in, ISS (results in morphogenesis of sperm flagellum); IBA; IEA
- TMEM107: involved in, IDA PMID:26518474; ISS; IEA
- TMEM138: involved in, IMP PMID:22282472; IBA
- TMEM216: involved in, IMP PMID:22282472; IEA
- TMEM237: involved in, IMP PMID:22152675; IBA
- TMEM67: involved in, IMP PMID:19515853; IEA; ISS; IBA
- TOGARAM1: involved in, IMP PMID:32453716
- TRAPPC14 (trafficking protein particle complex subunit 14): involved in, IMP PMID:31467083; IEA; IBA
- TTBK2: involved in, IMP PMID:23141541; ISS; IBA; IEA
- TTC21B: involved in, NAS PMID:27806291
- TTC8 (tetratricopeptide repeat domain 8): involved in, TAS PMID:14520415; NAS PMID:19081074; IEA
- TZMP1: involved in, IMP PMID:41270742
- UBXN10: involved in, IDA PMID:26389662
- UNC119B: involved in, IMP PMID:22085962; IBA
- USP9X: involved in, IDA PMID:25552655
- WDR19: involved in, NAS PMID:27806291; IBA
- WDR35: involved in, IMP PMID:21473986; NAS PMID:27806291; IEA; IBA
- WDR90: involved in, IMP PMID:28781053

Genes annotated directly: involved in, IBA (31):
- CFAP47 (cilia and flagella associated protein 47)
- TEKT4 (tektin 4)
- KIF3C (kinesin family member 3C)
- CDC14C (cell division cycle 14C)
- CPAP (centrosome assembly and centriole elongation protein)
- EHD2 (EH domain containing 2)
- POC1A (POC1 centriolar protein A)
- CDC14A (cell division cycle 14A)
- FBXW8 (F-box and WD repeat domain containing 8)
- MAK (male germ cell associated kinase)
- RILPL2 (Rab interacting lysosomal protein like 2)
- TTC39C (tetratricopeptide repeat domain 39C)
- TEKT2 (tektin 2)
- CDC14B (cell division cycle 14B)
- ATXN10 (ataxin 10)
- TEKT1 (tektin 1)
- RILP (Rab interacting lysosomal protein)
- EHD4 (EH domain containing 4)
- DYNC2H1 (dynein cytoplasmic 2 heavy chain 1)
- ELMOD3 (ELMO domain containing 3)
- DUSP23 (dual specificity phosphatase 23)
- DNMBP (dynamin binding protein)
- KIF2B (kinesin family member 2B)
- KIF2C (kinesin family member 2C)
- KIF2A (kinesin family member 2A)
- RILPL1 (Rab interacting lysosomal protein like 1)
- IQUB (IQ motif and ubiquitin domain containing)
- ELMOD1 (ELMO domain containing 1)
- CFAP161 (cilia and flagella associated protein 161)
- CFAP184 (cilia and flagella associated protein 184)
- TEKT5 (tektin 5)

Genes annotated directly: involved in, ISS (11):
- ATP6V0D1 (ATPase H+ transporting V0 subunit d1)
- CPLANE2 (ciliogenesis and planar polarity effector complex subunit 2)
- FUZ (fuzzy planar cell polarity protein)
- GALNT11 (polypeptide N-acetylgalactosaminyltransferase 11)
- MACIR (macrophage immunometabolism regulator)
- MCIDAS (multiciliate differentiation and DNA synthesis associated cell cycle protein)
- NOTCH1 (notch receptor 1)
- SEPTIN7 (septin 7)
- TTLL3 (tubulin tyrosine ligase like 3)
- WDPCP (WD repeat containing planar cell polarity effector)
- WDR11 (WD repeat domain 11)

Genes annotated directly: involved in, TAS (5):
HDAC6, ARF4, ATAT1, GBF1, RP2

Genes annotated directly: involved in, ISS; IBA; IEA (10):
- CFAP54 (cilia and flagella associated protein 54)
- TCTN3 (tectonic family member 3)
- TCTN2 (tectonic family member 2)
- TCTN1 (tectonic family member 1)
- B9D2 (B9 domain containing 2)
- TXNDC15 (thioredoxin domain containing 15)
- TMEM231 (transmembrane protein 231)
- B9D1 (B9 domain containing 1)
- SEPTIN2 (septin 2)
- RFX2 (regulatory factor X2)

Genes annotated directly: involved in, ISS; IEA (8):
CC2D2A KIF27 CFAP58 ARL13B SPAG16 ADAMTS20 TMEM17 NPHP3

Genes annotated directly: involved in, IEA (7):
PRICKLE1, RSPH4A, EXOC4, RABL2A, RSPH6A, CELSR2, YIF1B

Shown not to apply (3):
- RAB8B (RAB8B, member RAS oncogene family): involved in, IMP PMID:17646400
- IFT25 : involved in, ISS
- RAB1A (RAB1A, member RAS oncogene family): involved in, IMP PMID:17646400

Complexes and other annotated entities (4):
- SCF E3 ubiquitin ligase complex, FBXW5 variant: involved in, NAS PMID:34368969
- Intraflagellar transport complex A: involved in, NAS PMID:27806291
- BBSome complex: involved in, NAS PMID:19081074
- Intraflagellar transport complex B: involved in, NAS PMID:26980730

Further genes annotated to more specific terms (114):
- ARL13A (ARF like GTPase 13A)
- ARMC12 (armadillo repeat containing 12)
- ARMC2 (armadillo repeat containing 2)
- BBOF1 (basal body orientation factor 1)
- BBS10 (Bardet-Biedl syndrome 10)
- CC2D2B (coiled-coil and C2 domain containing 2B)
- CCDC13 (coiled-coil domain containing 13)
- CCDC146 (coiled-coil domain containing 146)
- CCDC181 (coiled-coil domain containing 181)
- CCDC38 (coiled-coil domain containing 38)
- CCDC39 (coiled-coil domain 39 molecular ruler complex subunit)
- CCDC40 (coiled-coil domain 40 molecular ruler complex subunit)
- CCDC63 (coiled-coil domain containing 63)
- CEP128 (centrosomal protein 128)
- CEP131 (centrosomal protein 131)
- CFAP100 (cilia and flagella associated protein 100)
- CFAP157 (cilia and flagella associated protein 157)
- CFAP206 (cilia and flagella associated protein 206)
- CFAP43 (cilia and flagella associated protein 43)
- CFAP44 (cilia and flagella associated protein 44)
- CFAP46 (cilia and flagella associated protein 46)
- CFAP61 (cilia and flagella associated protein 61)
- CFAP65 (cilia and flagella associated protein 65)
- CFAP69 (cilia and flagella associated protein 69)
- CFAP73 (cilia and flagella associated protein 73)
- CFAP74 (cilia and flagella associated protein 74)
- CFAP91 (cilia and flagella associated protein 91)
- CFAP97D1 (CFAP97 domain containing 1)
- CLXN (calaxin)
- CSNK1D (casein kinase 1 delta)
- DAW1 (dynein assembly factor with WD repeats 1)
- DCTN1 (dynactin subunit 1)
- DCX (doublecortin)
- DMD (dystrophin)
- DNAAF10 (dynein axonemal assembly factor 10)
- DNAAF11 (dynein axonemal assembly factor 11)
- DNAAF19 (dynein axonemal assembly factor 19)
- DNAAF2 (dynein axonemal assembly factor 2)
- DNAAF3 (dynein axonemal assembly factor 3)
- DNAAF4 (dynein axonemal assembly factor 4)
- DNAAF5 (dynein axonemal assembly factor 5)
- DNAAF6 (dynein axonemal assembly factor 6)
- DNAAF8 (dynein axonemal assembly factor 8)
- DNAH1 (dynein axonemal heavy chain 1)
- DNAH12 (dynein axonemal heavy chain 12)
- DNAH17 (dynein axonemal heavy chain 17)
- DNAH2 (dynein axonemal heavy chain 2)
- DNAH3 (dynein axonemal heavy chain 3)
- DNAH7 (dynein axonemal heavy chain 7)
- DNAH8 (dynein axonemal heavy chain 8)
- DNAI1 (dynein axonemal intermediate chain 1)
- DNAI3 (dynein axonemal intermediate chain 3)
- DNAI4 (dynein axonemal intermediate chain 4)
- DNAJB13 (DnaJ heat shock protein family (Hsp40) member B13)
- DNAL1 (dynein axonemal light chain 1)
- DNALI1 (dynein axonemal light intermediate chain 1)
- DNHD1 (dynein heavy chain domain 1)
- DRC1 (dynein regulatory complex subunit 1)
- DRC4 (dynein regulatory complex subunit 4)
- DRC7 (dynein regulatory complex subunit 7)
- DRC9 (dynein regulatory complex subunit 9)
- DYNC2LI1 (dynein cytoplasmic 2 light intermediate chain 1)
- DYNLL1 (dynein light chain LC8-type 1)
- E2F4 (E2F transcription factor 4)
- ENKD1 (enkurin domain containing 1)
- FSIP2 (fibrous sheath interacting protein 2)
- GK2 (glycerol kinase 2)
- GORAB (golgin, RAB6 interacting)
- HYDIN (HYDIN axonemal central pair apparatus protein)
- JHY (junctional cadherin complex regulator)
- KCNF1 (potassium voltage-gated channel modifier subfamily F member 1)
- KCNJ10 (potassium inwardly rectifying channel subfamily J member 10)
- KCNQ1 (potassium voltage-gated channel subfamily Q member 1)
- KLC3 (kinesin light chain 3)
- LRGUK (leucine rich repeats and guanylate kinase domain containing)
- LRRC23 (leucine rich repeat containing 23)
- LRRC46 (leucine rich repeat containing 46)
- MEIG1 (meiosis/spermiogenesis associated 1)
- MNS1 (meiosis specific nuclear structural 1)
- MYCBPAP (MYCBP associated protein)
- NPHP1 (nephrocystin 1)
- NSUN7 (NOP2/Sun RNA methyltransferase family member 7)
- ODAD1 (outer dynein arm docking complex subunit 1)
- ODAD2 (outer dynein arm docking complex subunit 2)
- ODAD3 (outer dynein arm docking complex subunit 3)
- ODAD4 (outer dynein arm docking complex subunit 4)
- PFN4 (profilin family member 4)
- PIERCE1 (piercer of microtubule wall 1)
- PIERCE2 (piercer of microtubule wall 2)
- RP1 (RP1 axonemal microtubule associated)
- RP1L1 (RP1 like 1)
- RPGRIP1 (RPGR interacting protein 1)
- RPGRIP1L (RPGRIP1 like)
- RSPH1 (radial spoke head component 1)
- RSPH9 (radial spoke head component 9)
- SPACA9 (sperm acrosome associated 9)
- SPAG1 (sperm associated antigen 1)
- SPAG17 (sperm associated antigen 17)
- SPATA6 (spermatogenesis associated 6)
- SPEF1 (sperm flagellar and cilia associated 1)
- SPEF2 (sperm flagellar and cilia associated 2)
- TBC1D21 (TBC1 domain family member 21)
- TBC1D32 (TBC1 domain family member 32)
- TMEM80 (transmembrane protein 80)
- TPGS1 (tubulin polyglutamylase complex subunit 1)
- TTC12 (tetratricopeptide repeat domain 12)
- TTLL1 (TTL family tubulin polyglutamylase complex subunit L1)
- TTLL5 (tubulin tyrosine ligase like 5)
- TTLL8 (tubulin tyrosine ligase like 8)
- VANGL2 (VANGL planar cell polarity protein 2)
- VDAC3 (voltage dependent anion channel 3)
- WDR44 (WD repeat domain 44)
- ZMYND10 (zinc finger MYND-type containing 10)
- ZMYND12 (zinc finger MYND-type containing 12)
